retropulsion
Mus musculus (genes given as human orthologs), Harmonizome dataset MPO Gene-Phenotype Associations

a tendency to step or walk backwards (Mammalian Phenotype Ontology, MP_0010323)

Link: http://www.informatics.jax.org/searches/Phat.cgi?id=MP:0010323
Set type: phenotype
Association: gene-phenotype associations from phenotyping studies of knockout mice
Measurement: association by various assays depending on phenotype

Genes (12):
ABL2 CANX CDH23 CPLX2 ESPN GRID2 KCNJ6 KCNQ1 MYO6 MYO7A NDUFS4 PCDH15
